Organism: Mus musculus
Source: miEAA, GO Annotations indirect mature

microRNAs (41):
mmu-miR-190a-5p mmu-miR-3964 mmu-miR-136-5p mmu-miR-1191a mmu-miR-3470b mmu-miR-105 mmu-miR-15a-5p mmu-miR-30c-5p mmu-miR-148b-3p mmu-miR-146b-5p mmu-miR-3110-5p mmu-miR-758-3p mmu-miR-150-5p mmu-miR-152-3p mmu-miR-295-3p mmu-miR-7a-5p mmu-miR-291a-3p mmu-miR-294-3p mmu-miR-146a-5p mmu-miR-302a-3p mmu-miR-3087-3p mmu-miR-3064-5p mmu-miR-290a-5p mmu-miR-384-5p mmu-miR-5127
mmu-miR-302b-3p mmu-miR-30e-5p mmu-miR-122-5p mmu-miR-302d-3p mmu-miR-1981-5p mmu-miR-5125 mmu-miR-3085-3p mmu-miR-340-5p mmu-miR-30a-5p mmu-miR-30d-5p mmu-miR-1971 mmu-miR-1964-5p mmu-miR-541-5p mmu-miR-292a-5p mmu-miR-30b-5p mmu-miR-148a-3p

microRNA set: calcium-dependent protein serine/threonine kinase activity (GO:0009931)
